# relaxation of cardiac muscle

Organism: Homo sapiens
Source: Harmonizome dataset GO Biological Process Annotations 2023
Set type: biological process
Association: gene-biological process associations from curated gene annotations
Measurement: association by literature curation

The process in which the extent of cardiac muscle contraction is reduced. (Gene Ontology, GO_0055119)

Genes (13):
- ATP1B1 (ATPase Na+/K+ transporting subunit beta 1)
- ATP1A2 (ATPase Na+/K+ transporting subunit alpha 2)
- CHGA (chromogranin A)
- GSN (gelsolin)
- RGS2 (regulator of G protein signaling 2)
- P2RX4 (purinergic receptor P2X 4)
- PIK3CA (phosphatidylinositol-4,5-bisphosphate 3-kinase catalytic subunit alpha)
- SLC8A1 (solute carrier family 8 member A1)
- CAMK2D (calcium/calmodulin dependent protein kinase II delta)
- GSTM2 (glutathione S-transferase mu 2)
- KCNJ2 (potassium inwardly rectifying channel subfamily J member 2)
- ATP1A1 (ATPase Na+/K+ transporting subunit alpha 1)
- PLN (phospholamban)

Link: http://amigo.geneontology.org/amigo/term/GO_0055119
